Gene list: TCCSUP URINARY TRACT
Species: Homo sapiens
Database: Enrichr library Cancer Cell Line Encyclopedia
Set type: genes highly expressed in a cancer cell line relative to other lines
Resource: https://portals.broadinstitute.org/ccle/home

Genes (182):
SMOX CD36 NPR1 TNFSF4 ULK1 ADCYAP1 LOC387895 ST7-AS1 FAM171A2 ODAD2 IGSF11-AS1 PKD1 GBP1P1 PLIN4 LOC92249 TEK MSI1 ZNF836 PRPH2 LOC100507160 MOV10L1 TNRC18 C2 KLHDC7B LRRC74A
ATG14 CD300LD-AS1 FBXO39 PLCXD3 ADGRB2 PHF12 ATN1 KLC2 ZNF503-AS2 LOC100506769 OLR1 PRSS53 ATP6V1G3 UGT2B17 LOC100506542 TMEM52B KRTAP2-1 C5orf22 CCDC7 LINC00102 CATSPER2 CCNJL C1QL1 MUC15 TNFSF18
TMEM196 ZNF479 FMO3 GNAT3 ATP13A2 ZNF26 XK SLC6A9 TMEM207 CMTM1 CELA2A MYCBPAP TMEM222 MIR503HG NHERF2 LOC100652931 ZNF333 LOC100506083 SCUBE1 ABCD1 PWRN2 PCDHB15 CAMTA2 LOC100129463 TFF2
FLJ37035 LOC100505794 RAB11B LACC1 LOC100506105 INSYN2A PLA2G1B LOC100499489 ZNF568 MLXIPL LOC201651 CTXN1 SCAMP4 LOC644794 B3GLCT CACNG6 AGPAT1 MTSS2 HR PPP1R9B CDH8 CIMAP1B SLC22A2 PLPPR2 CPN2
LOC338862 ZMAT4 ADAMTS16 PLXDC1 COLEC10 LRRC8C-DT GCNT4 PBX2 LOC340094 KRT31 SMIM11 SUGT1P1 PDAP1 SEMA6B C7orf57 BRD7P3 RASD2 LOC100132891 DIRAS3 LOC100131434 TNFRSF9 EPYC FAXDC2 HTR1D RIMOC1
ANO3 SCTR SPON2 KL LOC400940 PALM2AKAP2 RFX2 ZNF300P1 PPP1R15A PRKG2 ADGB CDKAL1 NOTCH4 KLHL4 PPP1R11 CACNG8 PDE6C RERG NALCN ANO8 DMBX1 A2M LHX9 C3orf80 DIRC1
LOC100506767 DTX3 HTR7 ZSCAN31 SPATA25 FOXF1 TP53I11 TRBV7-8 SLITRK1 UGT1A8 VAC14 VCAM1 TAPBP SNORD8 GTPBP2 LOC253573 RELN MKX FLT3LG C1QTNF1 COL15A1 WFDC10B RAMP2 F2RL2 ECM2
SHANK2-AS3 ZNF90 LOC643733 OASL DMP1 ZNF620 LOC100507603
